Organism: Caenorhabditis elegans
Source: Gene Ontology annotations
Aspect: biological process
Evidence codes: IMP mutant phenotype

Genes annotated directly (1):
- rpm-1 (E3 ubiquitin-protein ligase rpm-1): involved in, IMP PMID:19737525

GO term: negative regulation of 3'-UTR-mediated mRNA stabilization
Any process that stops, prevents or reduces the frequency, rate or extent of 3'-UTR-mediated mRNA stabilization.
Identifier: GO:1905869
Synonyms: down regulation of 3'-untranslated region-mediated mRNA stabilization; down regulation of 3'-UTR-mediated mRNA stabilization; down-regulation of 3'-untranslated region-mediated mRNA stabilization; down-regulation of 3'-UTR-mediated mRNA stabilization; downregulation of 3'-untranslated region-mediated mRNA stabilization; downregulation of 3'-UTR-mediated mRNA stabilization
Parent terms: is a negative regulation of biological process; is a positive regulation of mRNA catabolic process; is a regulation of 3'-UTR-mediated mRNA stabilization
Regulates: negatively regulates 3'-UTR-mediated mRNA stabilization
